Organism: Caenorhabditis elegans
Source: WormEnrichr library Human Diseases from WormBase 2018
Set type: genes linked to a human disease

Genes (27):
- best-16 (Bestrophin homolog)
- best-25 (Bestrophin homolog 25)
- best-19 (Bestrophin homolog)
- best-11 (Bestrophin homolog)
- best-20 (Bestrophin homolog)
- best-9 (Bestrophin homolog 9)
- best-2 (Bestrophin homolog 2)
- best-18 (Bestrophin homolog;Bestrophin homolog 18)
- best-14 (Bestrophin homolog 14)
- best-1 (Bestrophin homolog 1)
- best-17 (Bestrophin homolog 17)
- best-23 (Bestrophin homolog)
- best-26 (Bestrophin homolog 26)
- best-7 (Bestrophin homolog)
- best-12 (Bestrophin homolog 12)
- best-22 (Bestrophin homolog;Bestrophin homolog 22)
- best-15 (Bestrophin homolog 15)
- best-21 (Bestrophin homolog)
- best-24 (Bestrophin homolog 24)
- best-4 (Bestrophin homolog)
- best-3 (Bestrophin homolog)
- best-13 (Bestrophin homolog 13)
- best-8 (Bestrophin homolog)
- best-6 (Bestrophin-6)
- best-10 (Bestrophin homolog)
- C09B9.85 (Bestrophin homolog)
- best-5 (Bestrophin homolog 5)

Gene set: retinitis pigmentosa 50(DOID:0110396)
